ATPase-coupled transmembrane transporter activity
Xenopus tropicalis, Gene Ontology annotations

Primary active transporter of a solute across a membrane, via the reaction: ATP + H2O = ADP + phosphate, to directly drive the transport of a substance across a membrane. The transport protein may be transiently phosphorylated (P-type transporters), or not (ABC-type transporters and other families of transporters). Primary active transport occurs up the solute's concentration gradient and is driven by a primary energy source.

Identifier: GO:0042626
Synonyms: ATP-coupled transmembrane transporter activity; ATP-dependent transmembrane transporter activity; ATPase activity, coupled to transmembrane movement of substances
Parent terms: is a primary active transmembrane transporter activity; is a ATP-dependent activity
Child terms with annotated genes: ATPase-coupled monoatomic cation transmembrane transporter activity (52); ATPase-coupled lipid transmembrane transporter activity (2); ATPase-coupled ion transmembrane transporter activity (23); P-type transmembrane transporter activity (29); ABC-type transporter activity (53)
Aspect: molecular function
Evidence codes: IBA biological aspect of ancestor; IEA electronic annotation

Genes annotated directly (3):
- abcc4 (ATP binding cassette subfamily C member 4): enables, IEA
- abcb9 (ATP binding cassette subfamily B member 9): enables, IEA
- abcd3 (ATP binding cassette subfamily D member 3): enables, IEA; IBA

Genes annotated directly: enables, IBA (16):
- abca1 (ATP binding cassette subfamily A member 1)
- abca10 (ATP binding cassette subfamily A member 10)
- abca12 (ATP binding cassette subfamily A member 12)
- abca2 (ATP binding cassette subfamily A member 2)
- abca3 (ATP binding cassette subfamily A member 3)
- abca4 (ATP binding cassette subfamily A member 4)
- abca5 (ATP binding cassette subfamily A member 5)
- abca8 (ATP binding cassette subfamily A member 8)
- abcb7 (ATP binding cassette subfamily B member 7)
- abcd1 (ATP binding cassette subfamily D member 1)
- abcd2 (ATP binding cassette subfamily D member 2)
- abcd4 (ATP binding cassette subfamily D member 4)
- abcg2 (ATP binding cassette subfamily G member 2 (Junior blood group))
- abcg5 (ATP binding cassette subfamily G member 5)
- abcg8 (ATP binding cassette subfamily G member 8)
- LOC116407817 (ATP-binding cassette sub-family A member 12-like)

Further genes annotated to more specific terms (85):
abca9, abcb1, abcb1 (provisional), abcb10, abcb11, abcb11.2, abcb1l.2, abcb5, abcb6, abcb8, abcc1, abcc10, abcc12, abcc2, abcc3, abcc5, abcc6, abcc8, abcc9, abcg1, abcg4, atp12al, atp13a1, atp13a2, atp13a3,
atp13a4, atp13a5, atp13a5l, atp13a5l.2, atp13a5l.3, atp13al, atp1a1, atp1a2, atp1a3, atp2a1, atp2a2, atp2a3, atp2b1, atp2b2, atp2b3, atp2b4, atp2c1, atp2c2, atp4a, atp6v0a1, atp6v0a2, atp6v0a4, atp6v0b, atp6v0c, atp6v0d1,
atp6v0d2, atp6v0e1, atp6v0e2, atp6v1a, atp6v1al, atp6v1b1, atp6v1b2, atp6v1c1, atp6v1c2, atp6v1d, atp6v1e1, atp6v1f, atp6v1g1, atp6v1g2, atp6v1g3, atp6v1h, atp7a, atp7b, cftr, cstf2, LOC100485969, LOC100488346, LOC100489744, LOC100493583, LOC100494740,
LOC100494753, LOC100494846, LOC116406449, LOC116406486, LOC116406716, ralbp1, tap1, tap2, tcirg1, tmem94
